Organism: Mus musculus
Source: Gene Ontology annotations
Aspect: molecular function
Evidence codes: IEA electronic annotation; ISO sequence orthology; ISS sequence or structural similarity

Genes annotated directly (5):
- Dhrs9: enables, IEA
- Hsd17b10: enables, ISS; IEA; ISO
- Hsd17b2: enables, IEA
- Hsd17b4: enables, ISO
- Hsd17b8: enables, IEA

Further genes annotated to more specific terms (12):
- Hsd17b6
- Hsd17b1
- Akr1c6 (aldo-keto reductase family 1, member C6)
- Akr1cl (aldo-keto reductase family 1, member C-like)
- Akr1c21 (aldo-keto reductase family 1, member C21)
- Akr1c13 (aldo-keto reductase family 1, member C13)
- Akr1c18 (aldo-keto reductase family 1, member C18)
- Akr1c20 (aldo-keto reductase family 1, member C20)
- Hsd17b3
- Akr1c14 (aldo-keto reductase family 1, member C14)
- Akr1c12 (aldo-keto reductase family 1, member C12)
- Akr1c19 (aldo-keto reductase family 1, member C19)

GO term: 17-beta-hydroxysteroid dehydrogenase (NAD+) activity
Catalysis of the reaction: a 17-beta-hydroxysteroid + NAD+ = a 17-oxosteroid + NADH + H+.
Identifier: GO:0044594
Parent terms: is a steroid dehydrogenase activity, acting on the CH-OH group of donors, NAD or NADP as acceptor
Child terms with annotated genes: testosterone dehydrogenase (NAD+) activity (16)
